Gene set: synaptic vesicle exocytosis (GO:0016079)
Species: Drosophila melanogaster
Database: FlyEnrichr library GO Biological Process GeneRIF Predicted zscore
Set type: genes predicted for the term from their co-expression with genes already linked to it

Genes (105):
hook, Shal, sdt, Rbfox1, Fife, shi, Ggamma1, Nrx-1, csw, CASK, futsch, unc-13, EndoA, nSyb, mGluR, bchs, Nlg2, Rop, 14-3-3zeta, Alk, Klp64D, sgg, Lis-1, Lar, comt,
Vha100-1, Syt4, rut, Actbeta, Rh7, RabX4, Syt1, Pvf3, Atpalpha, shep, eIF4EHP, Dop1R2, eys, ctp, Ace, tutl, rg, qvr, brp, Oamb, Galphaq, aPKC, Hs3st-A, Tace, fwe,
tow, Pka-C1, ths, Syn, Nlg3, 2mit, na, stmA, trio, Ten-a, hiw, flw, 5-HT1A, fred, norpA, Sema1a, Galphao, CaMKII, Sik2, Schip1, Octalpha2R, Dab, Rab3, nwk, 5-HT2B,
unc-104, Zyx, lap, Appl, Plc21C, ps, Cds, Pur-alpha, cpx, Synj, Lrp4, Cadps, unc80, miple1, Mob2, Dscam2, Sh, Rbp, DopEcR, ey, Nep3, Snap25, Cow, pan, Tusp,
Gfrl, unc79, Aplip1, ninaB, alphaSnap
